Organism: Homo sapiens
Source: Harmonizome dataset DGIdb Drug Targets 2026
Set type: drug
Association: protein-drug associations by data aggregation and curation
Measurement: association by data aggregation

Genes (10):
- GFER (growth factor, augmenter of liver regeneration)
- RAD54L (RAD54 like)
- RAD52 (RAD52 DNA repair protein)
- MPHOSPH8 (M-phase phosphoprotein 8)
- KCNH2 (potassium voltage-gated channel subfamily H member 2)
- IDH1 (isocitrate dehydrogenase (NADP(+)) 1)
- MAPT (microtubule associated protein tau)
- GMNN (geminin DNA replication inhibitor)
- EHMT2 (euchromatic histone lysine methyltransferase 2)
- AR (androgen receptor)

Gene set: AMSACRINE HYDROCHLORIDE
Link: https://dgidb.org/results?searchType=drug&searchTerms=AMSACRINE HYDROCHLORIDE
